Organism: Schizosaccharomyces pombe
Source: Gene Ontology annotations
Aspect: biological process
Evidence codes: IBA biological aspect of ancestor; ISO sequence orthology

Genes annotated directly (1):
- sec31 (COPII-coated vesicle-associated protein Sec31): involved in, ISO; IBA

Genes annotated directly: involved in, IBA (4):
sec2302 sec231 sec24 sfb3

GO term: COPII-coated vesicle cargo loading
The formation of a macromolecular complex between the COPII coat proteins and proteins and/or lipoproteins that are going to be transported by the COPII vesicle to the Golgi.
Identifier: GO:0090110
Synonyms: cargo loading into COPII vesicle; cargo loading into COPII-coated vesicle; cargo selection into COPII-coated vesicle
Parent terms: is a vesicle cargo loading; is a intracellular transport; part of COPII-coated vesicle budding
